macula of vestibular component
Mus musculus, Alliance of Genome Resources curated wild-type expression

Identifier: EMAPA:36472
Parent terms: part of inner ear vestibular component
Child terms with annotated genes: macula of saccule (31); macula of utricle (41)
Aspect: anatomical structure

Genes expressed here (9):
- Ca11 (carbonic anhydrase 11): (TS28, RNA in situ) PMID:23233153
- Ca12 (carbonic anhydrase 12): (TS28, RNA in situ) PMID:23233153
- Gpx3 (glutathione peroxidase 3): (TS24, RNA in situ) PMID:21948268
- Lfng (LFNG O-fucosylpeptide 3-beta-N-acetylglucosaminyltransferase): (TS23, RNA in situ) PMID:19540218
- Nefm (neurofilament, medium polypeptide): (TS26, immunohistochemistry) PMID:19540218
- Pitpnm1 (phosphatidylinositol transfer protein, membrane-associated 1): (TS28, immunohistochemistry) PMID:23820044
- Smpx (small muscle protein, X-linked): (TS28, RNA in situ) PMID:23233153
- Srrm4 (serine/arginine repetitive matrix 4): (TS24, RT-PCR) PMID:23055939; (TS24, western) PMID:23055939
- Usp8 (ubiquitin specific peptidase 8): (TS22, immunohistochemistry) PMID:20633544

Further genes annotated to more specific terms (49):
Atoh1, Barhl1, Cacna1d, Calb1, Ccdc50, Clic5, Emx2, Erc2, Fgf8, Gas1, Gnai3, Gpsm2, Kcna10, Kcnq4, Kctd12, Lhx3, Lrig2, Mef2d, Mir15a, Mir182, Mir183, Mir96, Msi1, Myo6, Myo7a,
Nhlh1, Odf2, Otog, Otop1, Parp6, Pax2, Plxna1, Plxna3, Prkcz, Prr15, Ptprq, Pxn, Rbm24, Rest, Shroom2, Sobp, Sorcs2, Sox10, Sox2, Srrm3, Tectb, Tjp1, Tmc1, Tmc2
